# cellsderived

Organism: Homo sapiens
Source: Harmonizome dataset GeneRIF Biological Term Annotations
Set type: biological term
Association: gene-biological term associations from literature-supported statements describing functions of genes
Measurement: association by literature curation

Genes (8):
DMD MIR145 PDGFRA ACTA1 HOXB4 PRF1 CALCA CD34
